Set: habituation (GO:0046959)
Species: Drosophila melanogaster
Database: FlyEnrichr library GO Biological Process 2018
Set type: genes annotated to a Gene Ontology biological process

Genes (12):
- Atx2 (Ataxin-2)
- DopEcR (Dopamine/Ecdysteroid receptor)
- G9a (G9a)
- AGO1 (Argonaute-1)
- Fmr1 (Fragile X messenger ribonucleoprotein 1)
- simj (simjang)
- Cep89 (Centrosomal protein 89kDa)
- sgg (shaggy)
- me31B (maternal expression at 31B)
- for (foraging)
- wcy (wacky)
- eas (easily shocked)
